Erosive Arthritis
Homo sapiens, Harmonizome dataset DisGeNET Gene-Disease Associations

Link: https://www.disgenet.org/browser/0/1/0/C4285959
Set type: disease
Association: gene-disease associations curated from genetic association studies
Measurement: genetic association by data aggregation from genome-wide association and other genetic association studies

Genes (13):
THBS1 HLA-DRB1 CRISP2 TNF PRSS55 NDUFA7 TIMP1 CCN2 HLA-DQB1 TRIM21 RPS19 CRYGD SPZ1
